Organism: Sus scrofa
Source: Gene Ontology annotations
Aspect: biological process
Evidence codes: IBA biological aspect of ancestor; IEA electronic annotation; ISS sequence or structural similarity

Genes annotated directly (1):
- OGT (O-linked N-acetylglucosamine (GlcNAc) transferase): involved in, IEA; ISS

Genes annotated directly: involved in, IEA (24):
- ACTMAP (actin maturation protease)
- ADAM17 (ADAM metallopeptidase domain 17)
- ADAMTS3 (ADAM metallopeptidase with thrombospondin type 1 motif 3)
- AFG3L2 (AFG3 like matrix AAA peptidase subunit 2)
- ASPRV1 (aspartic peptidase retroviral like 1)
- BTRC (beta-transducin repeat containing E3 ubiquitin protein ligase)
- CASP3 (caspase 3)
- CTSS (cathepsin S)
- ECE1 (endothelin converting enzyme 1)
- F12 (coagulation factor XII)
- F3 (coagulation factor III, tissue factor)
- FURIN (furin, paired basic amino acid cleaving enzyme)
- MAFB (MAF bZIP transcription factor B)
- MBTPS1 (membrane bound transcription factor peptidase, site 1)
- MMP16 (matrix metallopeptidase 16)
- PCSK1 (proprotein convertase subtilisin/kexin type 1)
- PCSK4 (proprotein convertase subtilisin/kexin type 4)
- PCSK6 (proprotein convertase subtilisin/kexin type 6)
- PMPCA
- PMPCB
- PSENEN (presenilin enhancer, gamma-secretase subunit)
- SDE2 (SDE2 telomere maintenance homolog)
- SPCS2 (signal peptidase complex subunit 2)
- SPCS3 (signal peptidase complex subunit 3)

Genes annotated directly: involved in, IEA; IBA (6):
- APH1A (aph-1 homolog A, gamma-secretase subunit)
- APH1B (aph-1 homolog B, gamma-secretase subunit)
- NCSTN (nicastrin)
- PSEN1 (presenilin 1)
- PSEN2 (presenilin 2)
- TYSND1 (trypsin like peroxisomal matrix peptidase 1)

Genes annotated directly: involved in, IBA; IEA (6):
BACE1 CASP2 F7 LONP2 PARL TMPRSS4

Genes annotated directly: involved in, IBA (51):
A0A8W4FFP4, PRSS50, PHEX, TMPRSS5, CFI, KEL, TMPRSS11D, ST14, LOC100515578, PRSS51, PRSS8, MCT7, A0A287AJ12, TMPRSS13, MMEL1, TLL1, TMPRSS12, ATG4C, TMPRSS7, PRSS22, PRSS36, HPN, TMPRSS15, PRSS27, CPM,
F1SNW5, TMPRSS11B, A0A4X1TFD6, TMPRSS11A, PCSK7, F1RUS4, LOC100515176, LOC110259104, CPD, ECEL1, ATG4B, TLL2, CASP1, A0A5G2QY36, BACE2, CPN1, TMPRSS11E, PRSS48, F1RJP7, ECE2, ATG4D, A0A287AQB5, BMP1, TMPRSS6, ATG4A,
TMPRSS11F

Shown not to apply (1):
- AEBP1 (AE binding protein 1): involved in, IBA

Further genes annotated to more specific terms (61):
- ACE (angiotensin I converting enzyme)
- ACE2 (angiotensin converting enzyme 2)
- ADAM10 (ADAM metallopeptidase domain 10)
- ANPEP (alanyl aminopeptidase, membrane)
- APOH (apolipoprotein H)
- ATP23 (ATP23 metallopeptidase and ATP synthase assembly factor homolog)
- ATP6AP2 (ATPase H+ transporting accessory protein 2)
- C1R (complement C1r)
- C1RL (complement C1r subcomponent like)
- CASP6 (caspase 6)
- CFD (complement factor D)
- CORIN (corin, serine peptidase)
- CSTL1 (cystatin like 1)
- CTSH (cathepsin H)
- CTSL (cathepsin L)
- CTSV (cathepsin V)
- DHH (desert hedgehog signaling molecule)
- ENPEP (glutamyl aminopeptidase)
- F11 (coagulation factor XI)
- F9 (coagulation factor IX)
- FAM111A (FAM111 trypsin like peptidase A)
- FGG (fibrinogen gamma chain)
- FXN (frataxin)
- GGT1 (gamma-glutamyltransferase 1)
- HGFAC (HGF activator)
- HJV (hemojuvelin BMP co-receptor)
- HP (haptoglobin)
- IHH (Indian hedgehog signaling molecule)
- KLK1 (kallikrein 1)
- KLKB1 (kallikrein B1)
- LGMN (legumain)
- LOC100515049
- MASP1 (MBL associated serine protease 1)
- MMP14 (matrix metallopeptidase 14)
- MYRF (myelin regulatory factor)
- MYRFL (myelin regulatory factor like)
- OMA1 (OMA1 zinc metallopeptidase)
- P00752
- P4HB (prolyl 4-hydroxylase subunit beta)
- PCSK1N (proprotein convertase subtilisin/kexin type 1 inhibitor)
- PCSK2 (proprotein convertase subtilisin/kexin type 2)
- PCSK9 (proprotein convertase subtilisin/kexin type 9)
- PGK1 (phosphoglycerate kinase 1)
- PIDD1 (p53-induced death domain protein 1)
- PISD (phosphatidylserine decarboxylase)
- PLAT (plasminogen activator, tissue type)
- PLAU (plasminogen activator, urokinase)
- PLAUR (plasminogen activator, urokinase receptor)
- PRSS12 (serine protease 12)
- RCE1 (Ras converting CAAX endopeptidase 1)
- REN (renin)
- SCG5 (secretogranin V)
- SHH (sonic hedgehog signaling molecule)
- SLC30A8 (solute carrier family 30 member 8)
- SPG7 (SPG7 matrix AAA peptidase subunit, paraplegin)
- SPRTN (SprT-like N-terminal domain)
- STOML2 (stomatin like 2)
- TM2D3 (TM2 domain containing 3)
- TMPRSS2 (transmembrane serine protease 2)
- TMPRSS9 (transmembrane serine protease 9)
- ZMPSTE24 (zinc metallopeptidase STE24)

GO term: protein processing
Any protein maturation process achieved by the cleavage of a peptide bond or bonds within a protein. Protein maturation is the process leading to the attainment of the full functional capacity of a protein.
Identifier: GO:0016485
Synonyms: protein maturation by peptide bond cleavage; protein maturation by peptide bond hydrolysis
Parent terms: is a proteolysis; is a protein maturation
Child terms with annotated genes: activation of plasma proteins involved in acute inflammatory response (1); vacuolar protein processing (1); protein autoprocessing (19); protein splicing (3); zymogen activation (26); mitochondrial protein processing (5); Notch receptor processing, ligand-independent (1); CAAX-box protein processing (2); dibasic protein processing (1); signaling receptor ligand precursor processing (24)
